# peroxisome biogenesis disorder 11A

Organism: Mus musculus
Source: Alliance of Genome Resources disease annotations
Evidence codes: IEA electronic annotation

A Zellweger syndrome that has material basis in homozygous mutation in the PEX13 gene on chromosome 2p15.

Associated genes (1):
- Pex13 (peroxisomal biogenesis factor 13): implicated via orthology, IEA based on PEX13 (Hsa), Pex13 (Dme)

Identifier: DOID:0080485
Synonyms: PBD11A; peroxisome biogenesis disorder 11A (Zellweger)
Parent terms: is a peroxisomal biogenesis disorder; is a Zellweger syndrome
